Organism: Homo sapiens
Source: Enrichr library GlyGen Glycosylated Proteins 2022
Set type: proteins carrying a glycan
Resource: https://www.glygen.org/

Genes (81):
- SPTB (spectrin beta, erythrocytic)
- GSTO1 (glutathione S-transferase omega 1)
- EIF4G1 (eukaryotic translation initiation factor 4 gamma 1)
- EPB41 (erythrocyte membrane protein band 4.1)
- RBM27 (RNA binding motif protein 27)
- YTHDF3 (YTH N6-methyladenosine RNA binding protein F3)
- RAPH1 (Ras association (RalGDS/AF-6) and pleckstrin homology domains 1)
- SLC29A1 (solute carrier family 29 member 1 (Augustine blood group))
- SNCA (synuclein alpha)
- HBB (hemoglobin subunit beta)
- VIM (vimentin)
- IKBKB (inhibitor of nuclear factor kappa B kinase subunit beta)
- MAPT (microtubule associated protein tau)
- CDK12 (cyclin dependent kinase 12)
- AHNAK (AHNAK nucleoprotein)
- CDKN2AIP (CDKN2A interacting protein)
- MGA (MAX dimerization protein MGA)
- RBM14 (RNA binding motif protein 14)
- ATXN2L (ataxin 2 like)
- EMSY (EMSY transcriptional repressor, BRCA2 interacting)
- KRT8 (keratin 8)
- POM121 (POM121 transmembrane nucleoporin)
- TAF4 (TATA-box binding protein associated factor 4)
- SBNO1 (strawberry notch homolog 1)
- QSER1 (glutamine and serine rich 1)
- PLIN4 (perilipin 4)
- PLEKHA5 (pleckstrin homology domain containing A5)
- SP1 (Sp1 transcription factor)
- EPB42 (erythrocyte membrane protein band 4.2)
- SRRM2 (serine/arginine repetitive matrix 2)
- KRT13 (keratin 13)
- CAPZA3 (capping actin protein of muscle Z-line subunit alpha 3)
- ZHX1 (zinc fingers and homeoboxes 1)
- SYNPO (synaptopodin)
- SON (SON DNA and RNA binding protein)
- MYC (MYC proto-oncogene, bHLH transcription factor)
- HBA2 (hemoglobin subunit alpha 2)
- CAT (catalase)
- MEF2D (myocyte enhancer factor 2D)
- CRYAB (crystallin alpha B)
- NUP214 (nucleoporin 214)
- PRRC2C (proline rich coiled-coil 2C)
- NUP62 (nucleoporin 62)
- ZNF281 (zinc finger protein 281)
- PHC3 (polyhomeotic homolog 3)
- NCOR1 (nuclear receptor corepressor 1)
- HCFC1 (host cell factor C1)
- RANBP2 (RAN binding protein 2)
- RGPD4 (RANBP2 like and GRIP domain containing 4)
- NUP98 (nucleoporin 98 and 96 precursor)
- TPR (translocated promoter region, nuclear basket protein)
- ANK1 (ankyrin 1)
- UBAP2L (ubiquitin associated protein 2 like)
- CA1 (carbonic anhydrase 1)
- RRP1B (ribosomal RNA processing 1B)
- ESR1 (estrogen receptor 1)
- BPTF (bromodomain PHD finger transcription factor)
- LIN54 (lin-54 DREAM MuvB core complex component)
- ZFR (zinc finger RNA binding protein)
- ZC3H14 (zinc finger CCCH-type containing 14)
- WNK1 (WNK lysine deficient protein kinase 1)
- EGR1 (early growth response 1)
- KANSL3 (KAT8 regulatory NSL complex subunit 3)
- YTHDF1 (YTH N6-methyladenosine RNA binding protein F1)
- SLC4A1 (solute carrier family 4 member 1 (Diego blood group))
- KRT18 (keratin 18)
- SPTA1 (spectrin alpha, erythrocytic 1)
- NUMA1 (nuclear mitotic apparatus protein 1)
- FOXO1 (forkhead box O1)
- SLC2A1 (solute carrier family 2 member 1)
- H3C6 (H3 clustered histone 6)
- GMEB2 (glucocorticoid modulatory element binding protein 2)
- NFRKB (nuclear factor related to kappaB binding protein)
- NUP153 (nucleoporin 153)
- SNAP91 (synaptosome associated protein 91)
- RPRD2 (regulation of nuclear pre-mRNA domain containing 2)
- HIVEP1 (HIVEP zinc finger 1)
- PDLIM7 (PDZ and LIM domain 7)
- SPEN (spen family transcriptional repressor)
- CRYAA (crystallin alpha A)
- GATAD2B (GATA zinc finger domain containing 2B)

Set: G49108TO
